Disease: glycogen storage disease XII
Species: Rattus norvegicus
Database: Alliance of Genome Resources disease annotations
Description: A glycogen storage disease that has material basis in homozygous mutation in the ALDOA gene which encodes fructose-1,6-bisphosphate aldolase A, on chromosome 16p11.
Identifier: DOID:0061287
Synonyms: ALDOA Deficiency; ALDOA-RELATED CONDITION; Aldolase A Deficiency; GSD12; GSD XII; Red Cell Aldolase Deficiency
Parent terms: is a autosomal recessive disease; is a glycogen storage disease
Evidence codes: IEA electronic annotation

Associated genes (1):
- Aldoa (aldolase, fructose-bisphosphate A): implicated via orthology, IEA based on ALDOA (Hsa)
